Organism: Homo sapiens
Source: Human Reference Atlas ASCT+B tables
Organ: spleen
References: https://doi.org/10.1111/imm.12469; https://doi.org/10.1186/s13059-019-1906-x; https://doi.org/10.1007/s00418-011-0799-x

Gene markers (2):
- APOE+
- CD5L+

Protein markers (4):
- CD68+
- CD169-/++
- CD271-
- CD163-

Cell type: Macrophage, spleen
Located in: Sheathed capillary of spleen; Primary Follicle; Superficial Zone
